# vesicle membrane

Organism: Xenopus tropicalis
Source: Gene Ontology annotations
Aspect: cellular component
Further genes annotated only to more specific terms: 538
Evidence codes: IBA biological aspect of ancestor; IEA electronic annotation; ISS sequence or structural similarity

The lipid bilayer surrounding any membrane-bounded vesicle in the cell.

Genes annotated directly (3):
- atp13a3 (ATPase type 13A3): located in, IEA
- atp13a2 (ATPase cation transporting 13A2): located in, IEA
- clcn3 (chloride channel, voltage-sensitive 3): located in, ISS

Genes annotated directly: is active in, IBA (14):
anxa1, anxa1.2, anxa1.3, anxa10, anxa11, anxa13, anxa2, anxa3, anxa4, anxa5, anxa6, anxa7, anxa9, aspscr1

Identifier: GO:0012506
Parent terms: is a organelle membrane; part of vesicle
Child terms with annotated genes: cytoplasmic vesicle membrane (542)
